Set: HDAC1
Organism: Homo sapiens
Source: Harmonizome dataset MSigDB Cancer Gene Co-expression Modules
Set type: co-expressed gene
Association: gene-gene associations by co-expression of genes across collections of microarray samples
Measurement: gene expression by microarray or RNA-seq
histone deacetylase 1. Histone acetylation and deacetylation, catalyzed by multisubunit complexes, play a key role in the regulation of eukaryotic gene expression. The protein encoded by this gene belongs to the histone deacetylase/acuc/apha family and is a component of the histone deacetylase complex. It also interacts with retinoblastoma tumor-suppressor protein and this complex is a key element in the control of cell proliferation and differentiation. Together with metastasis-associated protein-2, it deacetylates p53 and modulates its effect on cell growth and apoptosis. [provided by RefSeq, Jul 2008] (NCBI Entrez Gene Database, 3065)
Link: http://www.broadinstitute.org/gsea/msigdb/cards/MORF_HDAC1

Genes (360):
ABT1, ACLY, ACP1, ACTR2, AFG3L2, AIMP1, AIP, AK2, AKR7A2, ANAPC5, ANKRD49, ANP32A, ANP32B, ANXA6, AP1B1, AP3D1, AP3S1, APEX1, ARF3, ARHGEF1, ARPC2, ATP5F1A, ATP5F1D, ATP5MC1, ATP5MC3,
ATP5PB, ATP5PF, ATP5PO, ATP6AP1, ATXN10, BAG6, BAZ2A, BTF3, BUB3, CALM3, CANX, CAP1, CAPZA1, CBFB, CBX3, CCDC59, CCNI, CCT2, CCT7, CDC123, CDC37, CDC40, CDK5RAP1, CHD4, CHERP,
CHMP2A, CIAO1, CLK2, CLTA, CNOT7, COPE, COPS5, COPS6, COPS7B, COX4I1, COX5B, COX6A1, COX6B1, COX7C, CS, CSK, CSNK2B, CTBP1, CTDNEP1, CYC1, DAP3, DDB2, DDOST, DDX18, DDX19A,
DDX39A, DDX46, DDX47, DDX49, DDX50, DEK, DGKZ, DHX15, DIAPH1, DKC1, DNAJC8, DR1, DRAP1, DRG1, DUT, DYNLL1, EDC4, EED, EFCAB14, EID1, EIF1AX, EIF2B1, EIF2S3, EIF3D, EIF3E,
EIF3G, EIF3H, EIF3K, EIF3M, EIF4A1, EIF4B, EIF4EBP2, EIF4H, ELAC2, ERH, ERP29, ESD, EXOSC8, FAM111A, FAM120A, FAM168B, FBL, FBXO9, FNBP1, FUS, G3BP2, GANAB, GDI2, GNB1, GNB2,
GNG5, GPAA1, GPN1, GPSM3, GTF3A, GUSB, H2AZ1, H2AZ2, HADHA, HADHB, HAX1, HDAC1, HDAC2, HDGF, HMGB2, HMGN1, HNRNPA2B1, HNRNPA3, HNRNPAB, HNRNPC, HNRNPD, HNRNPDL, HNRNPF, HNRNPK, HNRNPL,
HNRNPM, HNRNPR, HNRNPU, HNRNPUL1, HSPD1, IDH2, IDH3G, IFI16, IFRD1, IFT25, ILF2, ILF3, IMPDH1, JTB, KARS1, KHDRBS1, KPNB1, LMNB2, LSM2, LSM7, LYPLA1, MACROH2A1, MAGOH, MAP3K11, MCM3AP,
MDH1, MED12, MEN1, MGRN1, MRPL9, MRPS12, MTDH, NACA, NARS1, NASP, NDUFA1, NDUFA12, NDUFA7, NDUFC1, NDUFS2, NDUFS3, NDUFS4, NDUFS5, NDUFV1, NDUFV2, NOL11, NONO, NRDC, NSDHL, NUCLEOLIN,
NUDT1, OSR1, OXA1L, PABPN1, PAPOLA, PAPSS1, PARK7, PCMT1, PDHB, PDIA6, PDS5A, PFN1, PGK1, PHB2, PKN1, PNRC2, POLA2, POLE3, POP5, PPIE, PPM1G, PPP1CA, PPP1CC, PPP2R1A, PRKAG1,
PRMT1, PRPF8, PRRC2C, PSMA1, PSMB1, PSMB2, PSMB7, PSMB8, PSME1, PSME2, PTBP1, PTGES3, PUF60, R3HDM1, RAB8A, RAD23A, RAN, RBBP4, RBBP6, RBM10, RBM15, RBM39, RBMX, RNF138, RNF4,
RNF44, RNPS1, RPF1, RPL14, RPL21, RPL22, RPL34, RPN1, RPS23, RPS3, RPS7, SART3, SCAF11, SCAMP3, SDHA, SDHB, SDHD, SET, SETD3, SF1, SF3A1, SF3A2, SF3B1, SF3B2, SH3BGRL,
SIGMAR1, SLC25A3, SLC7A5P1, SMARCA5, SMARCD2, SMC1A, SNRNP200, SNRPA, SNRPD2, SNRPD3, SNRPE, SNX3, SREBF2, SRP14, SRP9, SRRM1, SRSF1, SRSF10, SRSF2, SRSF3, SRSF4, SRSF7, SRSF9, SS18L2, STARD7,
SUMO1, SUMO2, SUMO3, SYPL1, TADA3, TAF11, TAF7, TAPBP, TARDBP, TATDN2, TCEA1, TCP1, TENT4A, TEX261, TIAL1, TIMM17A, TLK1, TMED9, TRA2A, TRA2B, TRAPPC3, TRIM28, TTC1, TTC31, TUFM,
TUG1, U2AF1, U2SURP, UBA2, UBAC1, UBE2D2, UBE2L3, UBE2N, UBP1, UCP2, UQCRB, UQCRC2, UQCRFS1, UQCRH, UTP3, UXT, VBP1, VDAC2, VDAC3, VPS26A, VPS52, WDR1, XPO1, XPO7, XRCC5,
XRCC6, YTHDC1, YWHAB, YWHAQ, YWHAZ, YY1, ZBTB1, ZC3H15, ZCCHC8, ZNF207
